Organism: Macaca mulatta
Source: Gene Ontology annotations
Aspect: molecular function
Evidence codes: IBA biological aspect of ancestor; IEA electronic annotation

Genes annotated directly (2):
- SRP72 (signal recognition particle 72): enables, IEA; IBA
- SRP54 (signal recognition particle 54): enables, IBA; IEA

Genes annotated directly: enables, IEA (5):
SRP9, H9H5Q1, SRP68, SRP14, SRP19

GO term: 7S RNA binding
Binding to a 7S RNA, the RNA component of the signal recognition particle (SRP).
Identifier: GO:0008312
Parent terms: is a RNA binding
